EXOSC8 (Homo sapiens): relations recorded in curated interaction databases

EXOSC8 interacts with ABCC6 (BioGRID) [PMID 29704455]; AEN (IntAct/BioGRID) [PMID 25416956]; AHCY (IntAct) [PMID 28877994]; AICDA (IntAct/BioGRID) [PMID 21255825]; ANKHD1 (BioGRID) [PMID 34133714]; ATF2 (IntAct/BioGRID) [PMID 25416956]; BAP1 (BioGRID) [PMID 35446349]; BRCA1 (BioGRID) [PMID 26831064]; BRSK1 (IntAct/BioGRID) [PMID 32707033]; C1D (IntAct/BioGRID) [PMID 26186194, 28514442, 33961781]; C1orf131 (BioGRID) [PMID 34133714]; C22orf39 (IntAct/BioGRID) [PMID 32296183]; CABLES1 (IntAct/BioGRID) [PMID 30021884]; CCDC28A-AS1 (BioGRID) [PMID 32296183]; CCL14 (BioGRID) [PMID 34133714]; CCNO (HPRD) [PMID 15231747]; CCSER2 (BioGRID) [PMID 34133714]; CNNM3 (IntAct/BioGRID) [PMID 32296183]; COL23A1 (IntAct/BioGRID) [PMID 25416956]; COX5A (IntAct/BioGRID) [PMID 25416956]; CPSF7 (BioGRID) [PMID 34133714]; CRMP1 (IntAct/BioGRID) [PMID 24722188]; CTTN (IntAct) [PMID 28877994]; CWC22 (BIND/IntAct/BioGRID/HPRD) [PMID 15231747]; DCAF13 (BioGRID) [PMID 29499938].
EXOSC8 interacts with DDIT4L (IntAct/BioGRID) [PMID 32296183]; DDRGK1 (BioGRID) [PMID 32807901]; DDX42 (BioGRID) [PMID 35831314]; DIS3 (BIND/IntAct/BioGRID/HPRD) [PMID 11719186, 15231747, 20531386, 35831314]; DIS3L (IntAct/BioGRID) [PMID 20531386, 24981860, 26186194, 26496610, 28514442, 33961781]; DNAAF10 (BioGRID) [PMID 23844004]; DNAJC4 (BioGRID) [PMID 33957083]; DOT1L (BioGRID) [PMID 35850772]; DUSP13A (BioGRID) [PMID 27432908]; DUSP13B (BioGRID) [PMID 27432908]; DUSP23 (IntAct/BioGRID) [PMID 25416956, 25910212, 32296183]; EIF2AK2 (IntAct/BioGRID) [PMID 32707033]; EIF4E2 (BioGRID) [PMID 24981860]; ERAL1 (BioGRID) [PMID 34133714]; ESR1 (IntAct/BioGRID) [PMID 31527615]; ESR2 (BioGRID) [PMID 29509190]; EXOSC1 (BIND/IntAct/DIP/BioGRID/HPRD) [PMID 11719186, 15231747, 24981860, 25043052, 26186194, 26344197 and 6 more]; EXOSC10 (BIND/IntAct/DIP/BioGRID/HPRD) [PMID 11719186, 15231747, 17545563, 21255825, 24981860, 25043052 and 6 more]; EXOSC2 (IntAct/DIP/BioGRID/HPRD) [PMID 11719186, 17545563, 24981860, 25043052, 26186194, 26344197 and 4 more]; EXOSC3 (BIND/IntAct/DIP/BioGRID/HPRD) [PMID 11719186, 15231747, 17545563, 20531389, 21255825, 24981860 and 5 more]; EXOSC4 (IntAct/DIP/BioGRID/HPRD) [PMID 11719186, 17545563, 20531386, 22939629, 24981860, 25043052 and 5 more]; EXOSC5 (BIND/IntAct/DIP/BioGRID/HPRD) [PMID 11719186, 12419256, 15231747, 21516116, 24981860, 25043052 and 10 more]; EXOSC6 (BIND/IntAct/DIP/BioGRID/HPRD) [PMID 11719186, 12419256, 15231747, 24981860, 25043052]; EXOSC7 (IntAct/DIP/BioGRID/HPRD) [PMID 11719186, 24981860, 25043052, 26186194, 28514442, 33961781 and 2 more]; EXOSC9 (IntAct/DIP/BioGRID/HPRD) [PMID 11719186, 17545563, 24981860, 25043052, 26186194, 26496610 and 3 more].
EXOSC8 interacts with EZH2 (BioGRID) [PMID 27634302]; FAM161B (IntAct/BioGRID) [PMID 32296183]; FAM90A1 (IntAct/BioGRID) [PMID 25416956, 32296183]; FHOD1 (BIND/IntAct/BioGRID/HPRD) [PMID 15231747]; FOXD4L1 (IntAct/BioGRID) [PMID 32296183]; FOXN3 (BIND/IntAct/BioGRID/HPRD) [PMID 15231747]; FRG1 (IntAct/BioGRID) [PMID 25416956]; FYTTD1 (BioGRID) [PMID 34133714]; GEM (IntAct/BioGRID) [PMID 32296183]; GIGYF2 (BioGRID) [PMID 24981860]; H2BC10 (BioGRID) [PMID 34079125]; H2BC4 (BioGRID) [PMID 34079125]; H2BC6 (BioGRID) [PMID 34079125]; H2BC7 (BioGRID) [PMID 34079125]; H2BC8 (BioGRID) [PMID 34079125]; H3-3A (BioGRID) [PMID 36089195]; H3-3B (BioGRID) [PMID 36089195]; HAPLN2 (IntAct/BioGRID) [PMID 32296183]; HBS1L (IntAct/BioGRID) [PMID 26186194, 27345150, 28514442, 33961781]; HNRNPK (BioGRID) [PMID 34133714]; HOXB9 (IntAct/BioGRID) [PMID 32296183]; HSPA1A (BioGRID) [PMID 32687490]; HSPA1B (BioGRID) [PMID 32687490]; HSPA7 (BioGRID) [PMID 32687490]; IFI16 (BioGRID) [PMID 25693804].
EXOSC8 interacts with ILF2 (BioGRID) [PMID 34133714]; INCA1 (IntAct/BioGRID) [PMID 32296183]; JUN (IntAct) [PMID 25609649]; KANK2 (IntAct/BioGRID) [PMID 32296183]; KCNJ11 (IntAct/BioGRID) [PMID 32296183]; LATS1 (BioGRID) [PMID 35941108]; LENG1 (BioGRID) [PMID 34133714]; LGALS4 (BioGRID) [PMID 7604013]; LMO4 (IntAct/BioGRID) [PMID 32296183]; LNX1 (IntAct/BioGRID) [PMID 32296183]; LSM1 (BIND/IntAct/BioGRID/HPRD) [PMID 15231747]; LSM4 (IntAct/BioGRID) [PMID 32296183]; LSM7 (BIND/IntAct/BioGRID/HPRD) [PMID 15231747]; MACIR (IntAct/BioGRID) [PMID 32296183]; MDC1 (IntAct/BioGRID) [PMID 22990118, 29656893]; MED20 (IntAct/BioGRID) [PMID 25281560]; MED23 (IntAct/BioGRID) [PMID 25281560]; MED4 (IntAct/BioGRID) [PMID 25281560]; MEN1 (BioGRID) [PMID 35850772]; METTL14 (BioGRID) [PMID 34133714]; METTL22 (BioGRID) [PMID 23349634]; MKRN1 (BIND/IntAct/BioGRID/HPRD) [PMID 15231747]; MORN4 (IntAct/BioGRID) [PMID 25416956, 32296183]; MOV10 (BioGRID) [PMID 22658674]; MPHOSPH6 (IntAct/BioGRID) [PMID 24981860, 26186194, 26344197, 28514442, 28877463, 33961781 and 1 more].
EXOSC8 interacts with MRPL2 (BioGRID) [PMID 34133714]; MTMR3 (IntAct) [PMID 12419256]; MTREX (BioGRID/HPRD) [PMID 11719186, 24981860, 26186194, 35831314]; MYOZ1 (IntAct/BioGRID) [PMID 32296183]; NAPA (IntAct) [PMID 28877994]; NAPG (IntAct) [PMID 28877994]; NEDD9 (IntAct/BioGRID) [PMID 32296183]; NFX1 (BioGRID) [PMID 31059266]; NPM1 (BioGRID) [PMID 35271311]; NTAQ1 (IntAct/BioGRID) [PMID 32296183]; NXF1 (BioGRID) [PMID 22658674, 34133714]; OTUD4 (IntAct/BioGRID) [PMID 25416956, 32296183]; P4HA2 (BioGRID) [PMID 35831314]; PACSIN2 (BioGRID) [PMID 34133714]; PALS2 (HPRD) [PMID 11719186]; PHF21A (IntAct/BioGRID) [PMID 32296183]; PHGDH (IntAct) [PMID 28877994]; PIAS2 (IntAct/BioGRID) [PMID 32296183]; PKP2 (BioGRID) [PMID 34133714]; PLEKHA4 (BioGRID) [PMID 31091453]; PLEKHA7 (IntAct) [PMID 28877994]; POLDIP3 (BioGRID) [PMID 32296183, 34133714]; PRC1 (BioGRID) [PMID 31586073, 34133714]; PRMT1 (BioGRID) [PMID 34728620]; PRPF31 (BioGRID) [PMID 34133714].
EXOSC8 interacts with PRPF39 (BioGRID) [PMID 35831314]; PRPF6 (BioGRID) [PMID 34133714]; PRR3 (BioGRID) [PMID 34133714]; PTK2 (IntAct/BioGRID) [PMID 32707033]; PXN (IntAct/BioGRID) [PMID 26186194, 28514442, 31980649, 33961781]; RARA (BioGRID) [PMID 35271311]; RASD1 (IntAct/BioGRID) [PMID 32296183]; RASSF1 (BIND/IntAct/BioGRID/HPRD) [PMID 15231747]; RBBP4 (BioGRID) [PMID 34133714]; RBM22 (BioGRID) [PMID 34133714]; RBM7 (IntAct/BioGRID) [PMID 24981860, 26186194, 28514442, 33961781, 34133714]; RECQL4 (BioGRID) [PMID 29229926]; REL (IntAct/BioGRID) [PMID 25416956]; RFC5 (IntAct/BioGRID) [PMID 32296183]; RPA1 (BioGRID) [PMID 24332808]; RPA2 (BioGRID) [PMID 24332808]; RPA3 (BioGRID) [PMID 24332808]; RPL3 (BioGRID) [PMID 34133714]; RPL5 (BioGRID) [PMID 35271311]; RPLP0 (BioGRID) [PMID 34133714]; RPN1 (IntAct) [PMID 28877994]; RPP14 (BIND/IntAct/BioGRID/HPRD) [PMID 11158571, 11929972, 32296183]; RPRD1B (IntAct) [PMID 28877994]; RPS28 (BioGRID) [PMID 34133714]; RPSA (IntAct) [PMID 28877994].
EXOSC8 interacts with RRBP1 (IntAct) [PMID 28877994]; RSPRY1 (IntAct) [PMID 28877994]; RUSC1 (IntAct/BioGRID) [PMID 32296183]; RXRB (IntAct/BioGRID) [PMID 26871637]; SAFB (IntAct) [PMID 28877994]; SARNP (BioGRID) [PMID 34133714]; SDC4 (IntAct) [PMID 28877994]; SEC13 (IntAct) [PMID 28877994]; SEC23A (IntAct) [PMID 28877994]; SEC23B (IntAct) [PMID 28877994]; SEC24C (IntAct) [PMID 28877994]; SEH1L (IntAct) [PMID 28877994]; SEMA7A (IntAct) [PMID 28877994]; SEPHS1 (IntAct) [PMID 28877994]; SEPTIN2 (IntAct) [PMID 28877994]; SEPTIN7 (IntAct) [PMID 28877994]; SERPINH1 (IntAct) [PMID 28877994]; SET (IntAct) [PMID 28877994]; SETD1A (IntAct) [PMID 28877994]; SF1 (IntAct/BioGRID) [PMID 28877994, 34133714]; SFPQ (IntAct/BioGRID) [PMID 28877994, 34133714]; SGF29 (IntAct) [PMID 28877994]; SGO2 (BioGRID) [PMID 34133714]; SGTA (IntAct) [PMID 28877994]; SH3GL1 (IntAct) [PMID 28877994].
EXOSC8 interacts with SH3KBP1 (IntAct) [PMID 28877994]; SHKBP1 (IntAct) [PMID 28877994]; SIPA1L3 (IntAct) [PMID 28877994]; SLAIN1 (IntAct/BioGRID) [PMID 32296183, 34133714]; SLBP (IntAct) [PMID 28877994]; SLIRP (BioGRID) [PMID 34133714]; SMN1 (IntAct) [PMID 28877994]; SMN2 (IntAct) [PMID 28877994]; SMTN (IntAct) [PMID 28877994]; SNAI1 (IntAct/BioGRID) [PMID 32296183]; SNRNP70 (IntAct) [PMID 28877994]; SNRPA (BioGRID) [PMID 34133714]; SNRPB (IntAct/BioGRID) [PMID 21516116, 32296183, 34133714]; SNRPC (IntAct/BioGRID) [PMID 25416956, 32296183, 34133714]; SNRPN (BioGRID) [PMID 34133714]; SNW1 (IntAct/BioGRID) [PMID 28877994, 34133714]; SNX9 (IntAct) [PMID 28877994]; SOCS7 (IntAct/BioGRID) [PMID 32296183]; SORBS1 (IntAct) [PMID 28877994]; SORBS2 (IntAct) [PMID 28877994]; SPATC1L (IntAct/BioGRID) [PMID 32296183]; SPINT1 (IntAct) [PMID 28877994]; SPTAN1 (IntAct) [PMID 28877994]; SPTBN1 (IntAct) [PMID 28877994]; SQSTM1 (IntAct) [PMID 28877994].
EXOSC8 interacts with SRC (IntAct) [PMID 28877994]; SRPK2 (BioGRID) [PMID 34133714]; SRRM2 (IntAct) [PMID 28877994]; SRRT (IntAct) [PMID 28877994]; SRSF10 (BioGRID) [PMID 34133714]; SSR1 (IntAct) [PMID 28877994]; STAU1 (BioGRID) [PMID 36232890]; STOML2 (IntAct) [PMID 28877994]; STON2 (IntAct) [PMID 28877994]; SUGP2 (BioGRID) [PMID 34133714]; SUZ12 (BioGRID) [PMID 27634302]; SYK (IntAct/BioGRID) [PMID 32707033]; TBRG1 (BioGRID) [PMID 34133714]; TCEA2 (IntAct/BioGRID) [PMID 25416956]; TERF2IP (BioGRID) [PMID 34079125]; TFAP4 (IntAct/BioGRID) [PMID 25416956, 32296183]; TFIP11 (BioGRID) [PMID 34133714]; THOP1 (BioGRID) [PMID 24981860]; TMPO (IntAct/BioGRID) [PMID 26496610]; TOP3B (BioGRID) [PMID 35748872]; TP53 (BioGRID) [PMID 23443559]; TRIM28 (BioGRID) [PMID 29955894]; TRIM67 (BioGRID) [PMID 36215168]; TXNDC17 (IntAct/BioGRID) [PMID 25416956, 32296183]; TXNDC9 (IntAct/BioGRID) [PMID 25416956, 32296183].
EXOSC8 interacts with UBC (BioGRID) [PMID 16196087, 23314748]; UBE2I (BioGRID) [PMID 34133714]; UFL1 (BioGRID) [PMID 32807901]; UNKL (BioGRID) [PMID 34133714]; UPF2 (BIND/IntAct/BioGRID) [PMID 15231747]; USP2 (IntAct/BioGRID) [PMID 32296183]; USP6 (BioGRID) [PMID 25416956, 32296183]; UTP14A (BioGRID) [PMID 34133714]; VHL (BioGRID) [PMID 7604013]; XRN1 (BIND/BioGRID/HPRD) [PMID 15231747]; XRN2 (BIND/IntAct/BioGRID) [PMID 15231747]; ZC3H18 (BioGRID) [PMID 29298432]; ZCCHC8 (IntAct/BioGRID) [PMID 24981860, 26186194, 28514442, 33961781]; ZFP36 (BIND/IntAct/BioGRID/HPRD) [PMID 15231747]; ZRANB1 (BioGRID) [PMID 35944360].
EXOSC8 is affected by magnesium(2+) (IntAct) [PMID 14681455, 17174896, 20531386, 23352926, 23439679, 23910895 and 2 more].
EXOSC8 is in a complex with DIS3 (IntAct/CORUM) [PMID 11719186, 14681455, 17174896, 20531386, 23352926, 23439679 and 3 more]; DIS3L (IntAct/CORUM) [PMID 14681455, 17174896, 20531386, 20531389, 23352926, 23439679 and 3 more]; EXOSC1 (IntAct/CORUM) [PMID 11719186, 14681455, 17174896, 20531386, 20531389, 23352926 and 4 more]; EXOSC10 (IntAct/CORUM) [PMID 11719186, 14681455, 17174896, 20531386, 20531389, 23352926 and 4 more]; EXOSC2 (IntAct/CORUM) [PMID 11719186, 14681455, 17174896, 20531386, 20531389, 23352926 and 4 more]; EXOSC3 (IntAct/CORUM) [PMID 11719186, 14681455, 17174896, 20531386, 20531389, 23352926 and 4 more]; EXOSC4 (IntAct/CORUM) [PMID 11719186, 14681455, 17174896, 20531386, 20531389, 23352926 and 4 more]; EXOSC5 (IntAct/CORUM) [PMID 11719186, 14681455, 17174896, 20531386, 20531389, 23352926 and 4 more]; EXOSC6 (IntAct/CORUM) [PMID 11719186, 14681455, 17174896, 20531386, 20531389, 23352926 and 4 more]; EXOSC7 (IntAct/CORUM) [PMID 11719186, 14681455, 17174896, 20531386, 20531389, 23352926 and 4 more]; EXOSC9 (IntAct/CORUM) [PMID 11719186, 14681455, 17174896, 20531386, 20531389, 23352926 and 4 more]; MPHOSPH6 (CORUM) [PMID 20531389].